Disease: Familial Nonmedullary Thyroid Gland Carcinoma
Species: Homo sapiens
Database: DisGeNET, all sources
UMLS: C3896673
Class: Neoplastic Process

Score below 0.1, mostly text-mined (31):
HABP2, BRAF, BMP4, TPP1, F9, FOXE1, KRAS, MYO1F, PIK3CA, PIK3CB, PIK3CD, PIK3CG, TAS2R38, PTCH1, PYGL, RAF1, RET, TERF2, TERT, NKX2-1, CCDC6, TBPL1, SEC23B, ZHX2, DICER1,
POT1, DUOX2, ANO7, TCO, C14orf93, NMTC3
